# endopeptidase activity

Organism: Candidozyma auris
Source: Gene Ontology annotations
Aspect: molecular function
Evidence codes: IEA electronic annotation

Catalysis of the hydrolysis of internal, alpha-peptide bonds in a polypeptide chain.

Genes annotated directly: enables, IEA (13):
CJI97_002822, CJI97_001950, CJI97_002112, B9J08_004648, B9J08_003800, CJI97_000276, CJI97_002907, CJI97_000069, CJI97_004949, B9J08_004549, CJI97_001811, CJI97_003509, CJI97_005213

Further genes annotated to more specific terms (83):
B9J08_005478 CJI97_001763 CJI97_001039 CJI97_001127 CJI97_002143 CJI97_004823 CJI97_001632 B9J08_002767 CJI97_001086 CJI97_005371 B9J08_002149 B9J08_003490 CJI97_004564 CJI97_002140 CJI97_003033 B9J08_003912 CJI97_000211 B9J08_004925 B9J08_004888 CJI97_004274 CJI97_004901 CJI97_001775 CJI97_002095 CJI97_001320 CJI97_002630
CJI97_000525 B9J08_003674 B9J08_001019 CJI97_002672 B9J08_002618 CJI97_005128 B9J08_002151 B9J08_005565 B9J08_005044 B9J08_001905 CJI97_001198 B9J08_002806 CJI97_002861 B9J08_004553 CJI97_000889 SAP4 B9J08_003571 CJI97_005009 CJI97_005561 CJI97_004095 CJI97_004804 B9J08_004329 B9J08_004551 B9J08_000828 CJI97_004110
B9J08_002406 B9J08_003928 B9J08_000063 B9J08_005287 CJI97_004900 B9J08_001955 SAP3 CJI97_004392 B9J08_005335 SAP1 CJI97_000398 CJI97_003859 B9J08_001286 CJI97_003644 CJI97_001222 CJI97_004903 CJI97_005418 CJI97_002566 CJI97_001353 CJI97_005504 CJI97_005436 CJI97_001956 CJI97_001094 SAP5 B9J08_005353
CJI97_004899 CJI97_004109 B9J08_004552 B9J08_003911 CJI97_003781 CJI97_003229 CJI97_004556 SAP2

Identifier: GO:0004175
Parent terms: is a peptidase activity
Child terms with annotated genes: aspartic-type endopeptidase activity (28); cysteine-type endopeptidase activity (7); metalloendopeptidase activity (16); serine-type endopeptidase activity (25); threonine-type endopeptidase activity (17)
